# Singleton-Merten Syndrome 1

Organism: Rattus norvegicus
Source: Rat Genome Database disease ontology annotations
Evidence codes: ISO sequence orthology

Any singleton-Merten dysplasia in which the cause of the disease is a mutation in the IFIH1 gene. (MONDO)

Genes annotated directly (1):
- Ifih1 (interferon induced with helicase C domain 1): ISO from OMIM; ISO from ClinVar PMID:16199547

Identifier: DOID:9003885
Synonyms: SGMRT1
Parent terms: is a Singleton Merten Syndrome
